Gene set: GOBP_MESODERMAL_CELL_FATE_COMMITMENT
Species: Mus musculus
Database: MSigDB 2026.2.Mm, GO biological process
Description: mesodermal cell fate commitment
Exact source: GO:0001710

Members (16):
Nodal, Eya1, Hoxa11, Foxc2, Six2, Fgfr1, Pax2, Bmp4, Nanog, Smad1, Sfrp2, Wnt3a, Dkk1, Bmpr1a, Mesp1, Pou5f1
